Cell type: Centroacinar cell, Pancreatic duct
Species: Mus musculus
Database: CellMarker 2.0
Cell Ontology: CL:0002080
Papers: Single-cell transcriptome analysis defines heterogeneity of the murine pancreatic ductal tree. eLife 2021 (PMID 34009124)
Tissue: Pancreatic duct
Condition: normal

Marker genes (3):
- Aldh1b1 (aldehyde dehydrogenase 1 family, member B1): experiment (PMID 34009124)
- Hes1 (hes family bHLH transcription factor 1): experiment (PMID 34009124)
- Aldh1a1 (aldehyde dehydrogenase family 1, subfamily A1): experiment (PMID 34009124)
